Organism: Mus musculus
Source: MSigDB 2026.2.Mm, GO biological process

Members (124):
Acin1 Akr1c6 Arb2a Arglu1 Banp C1qbp Ccnl1 Ccnl2 Cdk11b Celf1 Celf2 Celf3 Celf4 Celf5 Celf6 Clns1a Dazap1 Ddx17 Ddx43 Ddx5 Dyrk1a Eif1 Eif4a3 Exosc10 Fmr1
Gm7324 H1f2 H1f3 Hmx2 Hnrnpa1 Hnrnpa2b1 Hnrnpk Hnrnpl Hnrnpu Hspa8 Jmjd6 Khdrbs1 Khdrbs2 Khdrbs3 Larp7 Lmntd2 Magoh Mbnl1 Mbnl2 Mettl16 Myod1 Ncbp1 Nova1 Nova2 Npm1
Nsrp1 Nup98 Obi1 Pcbp4 Prdx6 Prdx6b Prmt5 Prpf19 Ptbp1 Ptbp3 Puf60 Qki Rbfox1 Rbfox2 Rbfox3 Rbm10 Rbm11 Rbm14 Rbm15 Rbm15b Rbm20 Rbm24 Rbm25 Rbm39 Rbm4
Rbm42 Rbm47 Rbm4b Rbm5 Rbm7 Rbm8a Rbmx Rbmxl1 Rbpms Rbpms2 Rest Rnps1 Rps6kb1 Sap18 Sap30bp Sfswap Slc39a5 Slirp Smu1 Snrnp70 Snw1 Son Srrm1 Srrm4 Srsf1
Srsf10 Srsf12 Srsf2 Srsf3 Srsf4 Srsf5 Srsf6 Srsf7 Srsf9 Thrap3 Thumpd2 Tia1 Tial1 Tra2a Tra2b U2af2 Upf1 Upf3a Upf3b Wdr77 Wtap Ythdc1 Zbtb7a Zfp64

Gene list: GOBP_REGULATION_OF_MRNA_SPLICING_VIA_SPLICEOSOME
regulation of mRNA splicing, via spliceosome
Exact source: GO:0048024
